melanocyte migration
Macaca mulatta, Gene Ontology annotations

The orderly movement of melanocytes from one site to another, often during the development of a multicellular organism. A melanocyte is a pigment cell derived from the neural crest. It contains melanin-filled pigment granules, which give a brown to black appearance.

Identifier: GO:0097324
Parent terms: is a epithelial cell migration
Aspect: biological process
Evidence codes: IEA electronic annotation

Genes annotated directly (1):
- KIT (KIT proto-oncogene, receptor tyrosine kinase): involved in, IEA
